Organism: Homo sapiens
Source: ChEA3 tissue library, lung
Content: genes co-expressed with the factor in samples of this tissue

Co-expressed genes (300):
MXD3, BAIAP3, RPS27A, HMGB1P5, B4GALT2, RP11-90H3.2, PRKAR2A, GPATCH4, RFXAP, RAB13, ZNF602P, CTB-47B11.1, CLCN2, MYL6B, RP11-65E22.2, HMGB1P20, PTMA, RP11-552F3.12, TBC1D3I, ANP32B, HOXC6, CIAO3, RPL23P2, CBX3P9, CHTOP,
EID2, CKS1BP3, RPS19P3, HMGB1P11, RP11-700P18.2, PFN1P1, RP11-172F4.2, FAM86JP, RP11-603J24.9, CALM2P2, HSP90AB2P, AP4M1, RPL5P22, DDT, CTC-559E9.6, AC104306.1, SEC61A2, NACA4P, ATXN10, SLC24A5, RPLP1, TTF2, GRIN3B, POLR2J, COX20,
ITGB1BP1, LRTM2, RP4-800G7.2, FOXP3, CIMIP2A, SAC3D1, RPL5P5, RP11-425L10.1, RPL23, NCLN, RP11-364B6.2, PTCD1, SEPTIN7P7, WBP11P1, CENPW, IFT22, PDAP1, HS3ST3A1, FBXO40, TMEM223, GPS2, RPS28, CHCHD1, RTN4, SNF8,
TBCA, PHOX2A, SNRPFP1, EIF5AL1, HOXA3, DARS1, TOMM40, TXNL4A, DDTL, SNX22, LSMEM2, GSTM5, ATP5MG, NFATC4, RP11-124L9.2, B3GAT3, HINT1, PDCD7, TCEAL6, RNF187, ZNF44, PGRMC2, RPL5P29, ZNF696, RP11-330M2.4,
DBR1, SYCE1L, TRAPPC2L, GATC, ELMOD1, ZMAT2, NSUN5, KCTD17, CNTD1, GCC1, ZNF589, EEF1DP5, SNRPF, DIXDC1, WRAP73, HOXB5, PXMP2, CCNQ, TMEM200B, RPL27A, USP14, GS1-393G12.13, CABP7, HDAC2, CCDC34,
CALR, UBE2R2, UBOX5, PRMT1, UBR7, YBX1P10, RP11-643G16.4, WDR13, YLPM1, NELFA, NUDT17, CMB9-22P13.1, PTMS, ACBD6, CHRNB1, SNRPD1, ZNRF1, SNX31, RPS23, RDH5, AACS, COX5A, RP11-290O12.1, EIF3J, CASKIN1,
EMC3-AS1, MTND6P6, PCLAF, RPL36A, YY2, AKT1S1, CDT1, MZT2B, SNU13, AC016549.1, UQCRB, HSFY1, RP11-864N7.2, WIPI2, CFL1, LRRC47, TOMM7, ZNF649, TYW3, GTF2F2, ADPRS, RPL36A-HNRNPH2, RAD9A, ATP5IF1, BTF3L4,
COPRS, IGHVII-62-1, MXD4, RPL5P4, NPM1P27, GID8, TMEM53, UBALD2, RP11-341N2.5, RP11-90H3.1, ELAVL1, RNASEK-C17orf49, ZNF90, SNRPE, YBX1P1, CAPN12, IGHVII-53-1, KBTBD6, ARSA, PPATP1, SAMD1, LDLRAD2, RPL31P12, HOXC9, PSMC5,
TRIR, DMWD, MMACHC, SNRPD3, ANKRD16, GNG5P1, ZCRB1, MAGEF1, CNP, TOMM22, MCM8, SMCO4P1, KHSRP, UBE2S, CTC-479C5.12, AKR1D1, RP11-234P3.4, RASL10B, AC009237.13, CBARP, RP11-331O9.2, RP11-72M10.8, SAE1, ZNF48, DMAC1,
RABL6, TSEN34, FAM27D1, OR7E130P, COQ6, TRAPPC2P3, DEFA10P, SPOP, CIBAR1P2, MVK, RPL35AP18, AC126407.1, RPL12P46, CTD-2579N5.4, RPL10P5, AC127391.3, RP11-809F4.4, AC005042.1, AC006499.9, AC008622.1, AC008641.1, AC011380.1, AC012363.1, AC015818.6, AC016734.1,
AC018902.1, AC022210.1, AC026449.1, AC055866.1, AC063956.1, AC063956.2, AC069499.1, AC073130.2, AC104581.1, AC105009.1, AL049872.1, AL135842.1, AL138751.1, AL158839.1, AL356135.1, AP001888.1, CH17-184J24.2, CH17-184J24.3, CH17-184J24.4, CH17-220P3.1, CH17-220P3.2, CH17-220P3.3, CR759815.1, CR847794.1, GU182354.3,
GU182354.5, GU182358.3, IGHD1-1, IGHD1-14, IGHD1-20, IGHD1-26, IGHD1-7, IGHD1OR15-1A, IGHD1OR15-1B, IGHD2-21, IGHD4-11, IGHD4-17, IGHD4-23, IGHD4-4, IGHD4OR15-4A, IGHD4OR15-4B, IGHD5-12, IGHD5-18, IGHD5-24, IGHD5-5, IGHD5OR15-5A, IGHD5OR15-5B, IGHD6-13, IGHD6-19, IGHD6-25

Transcription factor: ZNF428 (zinc finger protein 428)
